Organism: Canis lupus familiaris
Source: Gene Ontology annotations
Aspect: biological process
Evidence codes: IEA electronic annotation

Genes annotated directly (2):
- ANGPTL4 (angiopoietin like 4): involved in, IEA
- ANGPTL3 (angiopoietin like 3): involved in, IEA

GO term: regulation of chylomicron remodeling
Any process that modulates the rate, frequency, or extent of chylomicron remodeling. Chylomicron remodeling is the acquisition, loss or modification of a protein or lipid within a chylomicron, including the hydrolysis of triglyceride by lipoprotein lipase and the subsequent loss of free fatty acid.
Identifier: GO:0090318
Synonyms: regulation of chylomicron remodelling
Parent terms: is a regulation of cellular component organization; is a regulation of multicellular organismal process
Regulates: regulates chylomicron remodeling
